p3hr1
Homo sapiens, Enrichr library Jensen TISSUES

Set type: genes or proteins expressed in a tissue or cell type
Resource: http://tissues.jensenlab.org/

Genes (11):
- ATF7IP (activating transcription factor 7 interacting protein)
- CKAP2 (cytoskeleton associated protein 2)
- COLQ (collagen like tail subunit of asymmetric acetylcholinesterase)
- CR2 (complement C3d receptor 2)
- FCER2 (Fc epsilon receptor II)
- MAPRE3 (microtubule associated protein RP/EB family member 3)
- NUP153 (nucleoporin 153)
- PDLIM7 (PDZ and LIM domain 7)
- RFXANK (regulatory factor X associated ankyrin containing protein)
- TCL1B (TCL1 family AKT coactivator B)
- TRL-AAG2
